Organism: Homo sapiens
Source: Harmonizome dataset HMDB Metabolites of Enzymes
Set type: metabolite
Association: protein-metabolite associations by manual literature curation
Measurement: association by literature curation

Genes (34):
LIPC, DGAT1, MOGAT2, PNLIP, APOE, PNLIPRP2, CEL, MOGAT1, MGLL, LIPA, LIPE, APOB, LIPG, CPT1B, SLC27A1, DGAT2, PNPLA4, MOGAT3, APOA5, APOC3, PNPLA3, CETP, CPT1A, LPL, MTTP,
APOA4, CES1, LIPF, PLB1, CPT2, CD36, P4HB, APOA1, PNLIPRP1

Gene set: TG(20:1(11Z)/20:3(5Z,8Z,11Z)/18:3(9Z,12Z,15Z))
Link: http://www.hmdb.ca/metabolites/HMDB50540
